Disease: Potocki-Lupski syndrome
Species: Homo sapiens
Database: Rat Genome Database disease ontology annotations
Description: A chromosomal duplication syndrome characterized by hypotonia, failure to thrive, mental retardation, pervasive developmental disorders and congenital anomalies that has material basis in contiguous gene syndrome caused by duplication of chromosome 17p11.2.
Identifier: DOID:0060853
Synonyms: 17p11.2 microduplication syndrome; chromosome 17p11.2 duplication syndrome; chromosome 17, trisomy 17p11 2; duplication 17p11.2 syndrome; duplication 17p11 2; Potocki-Lupski syndrome (dup(17)(p11.2p11.2))
Parent terms: is a Trisomy; is a Multiple Abnormalities
Evidence codes: EXP inferred from experiment; IAGP association of genotype and phenotype; ISS sequence or structural similarity

Genes annotated directly (2):
- RAI1 (retinoic acid induced 1): EXP from CTD PMID:17517686; ISS from MouseDO
- FLCN (folliculin): EXP from CTD; IAGP from ClinVar PMID:12204536; IAGP from ClinVar PMID:18505456; 4 more
